Organism: Homo sapiens
Source: ChEA3 tissue library, urinary
Content: genes co-expressed with the factor in samples of this tissue

Co-expressed genes (300):
UHRF2P1, CDR1, RP13-33H18.1, KCNIP2, RP11-1277A3.2, HNRNPA1P76, ZFP90, RP11-274B21.2, AF011889.5, PIK3R6, MRPL35P2, ADAM20P1, SSPN, AL365273.1, NFATC3, RP11-295P9.13, TRBV27, RPL7P52, TRGV4, ZNF512, RSU1P3, RP11-98L12.2, CTD-2104P17.1, UBE2L2, EIF4ENIF1,
KIZ, IDS, DCP1A, TRGV5, RRN3P2, DEFB109A, RP11-903H12.5, OR8T1P, SVIL2P, CSPG4P5, RPL23AP1, RP11-274B21.13, DEFB109B, RP11-403I13.4, RP11-15B24.3, GPR79P, RP11-1221G12.2, CTC-295J13.3, RP11-506K19.1, RP11-353N4.5, RP11-404P21.9, BMS1P3, RP11-848G14.2, ZNF337, FGF14,
RP11-741G21.1, RP3-370M22.8, IFITM4P, CD99P1, RP1-37E16.12, OR5BK1P, TRGV2, HCG22, HSFY2, RP11-419C5.2, R3HDM2, OR52H2P, ANTXRLP1, HCG27, RP11-382B18.5, PARP4P3, AC005779.2, RP11-303G3.6, CC2D2B, HMGN2P35, BMS1P4, PDXDC2P, INHCAP, NUP210P3, FGF10,
RP11-342A23.1, CTD-2207L17.1, RP11-231C14.6, RP11-55J15.2, CCDC150P1, FAM238A, RP11-686G8.1, PFN1P6, GOLGA8M, RP11-574K11.31, ANOS2P, CSNK1G1, AC131097.4, RP11-123K3.4, RPSAP41, FOXN3, RFPL1, RP11-403P17.5, SERTM2, NBPF5P, TSSK1B, RP11-12A20.11, ENPP7P1, RP11-697N18.3, RP11-672F9.1,
SPDYE1, RP11-402G3.5, RP11-192N10.2, NBPF1, IDSP1, RP11-454P7.3, RP11-433C9.3, RP11-472I20.5, FAM90A2P, RPL23AP53, CTTNBP2NL, MGAM2, ARSLP1, PFN1P4, CRTC3, MBL3P, RP11-402G3.3, SPDYE18, PPP1R2P1, OR7E13P, BLID, TRIOBP, CCDC192, ZNF137P, SHISA6,
FILIP1, STEAP4, MRPL35P3, RAB28P5, PARGP1, HEATR4, AC243587.1, HMGN2P5, MS4A15, SPTLC1P1, RP11-529I21.2, LGALS9DP, TEX21P, CTD-2313N18.7, ZPR1P1, GPR146, ILK, OR7E12P, AL135791.1, SIGLEC22P, RP11-885B4.2, SLC24A3, CSPG4, RNASE4, MYOT,
RP11-508N22.9, AGAP10P, CH17-13I23.3, RP11-266K4.1, CADM3, RP11-1223D19.2, RP11-248C1.3, TIRAP, AC016582.2, TRGV1, RPL23AP34, GANC, CSAG2, RP11-145E5.5, NPIPB1P, RPL23AP11, GLUD1P3, RP11-236F9.2, UBE2Q2P6, FBXL22, ZNF705A, PTCHD3P1, ULK4P2, DEFB109D, RAB44,
RP11-401E9.3, RP11-505K9.4, RP4-777O23.3, RP11-77K12.5, RPL13P6, PKD1L3, RP11-23J9.7, AP002884.2, PDPR, RP11-81A22.5, MIPEPP3, PTMAP4, FAM90A1, PABPC1P4, TDH, RP11-795F19.5, OR7E101P, PFN1P3, SIGLEC16, RP4-614O4.11, SRD5A2, RP11-574E24.3, PHF24, SMURF2P1, CEP164P1,
H3P4, PPP1R2P4, RP11-478C6.2, AC007875.2, KCTD21, RP5-1173I20.1, YTHDF3, RP11-458D21.5, TAS2R12P, PZP2P, BMS1P21, SEPTIN7P6, SUGT1P3, HTR2A, PFN1P8, MT1A, PRR13P2, RP11-756A22.7, ADH1A, AC027682.1, AC130709.1, ADAM21, TAF1, CEACAM20, AC023908.1,
ATE1OSP, BTG1P1, CCL27, RP11-474N8.9, RP11-586K12.13, NKAPP1, RP11-369J21.13, TMEM260, RP11-727A23.8, CTD-2285G11.1, RP11-403I13.9, RP11-244K5.6, MISFA, CTXN2, LMAN1L, KRT18P60, PODN, ULK4P1, PGBD4P3, MBL1P, RP11-495P10.10, LRRC37A17P, VPS11, ZFP92, RP11-844P9.2,
RP11-403F21.4, FAM86HP, BMS1P7, LA16C-306E5.2, MICE, GLUD1P2, FAM187B2P, RP5-937E21.8, LRRC37BP1, ZNF550, LINC00674, KLRA1P, FMO2, WASHC2FP, RP1-302G2.5, HLA-J, FAM238B, RP11-301M17.1, KCNK4, TRGV3, VIPR2, ZNF705EP, GPR55, EEF1DP7, AC092835.2,
RP11-69H7.2, CSPG4P13, AC055876.1, EHBP1, ACSM4, TRAJ54, TPTE2P3, HMGN2P28, RP3-465N24.5, RP11-1280N14.3, RP11-407P15.1, FAM86FP, RP11-193F5.4, XX-FW81066F1.2, NBPF7P, AC009120.3, TRAJ53, ZBTB32, TEX12, AC018804.6, ROCK1, UBE2L4, RP11-529H20.3, RP11-343C2.9, C3orf86P

Transcription factor: ATF7 (activating transcription factor 7)
